Opisthacanthus cayaporum: curated Gene Ontology annotations
Source: UniProt-GOA
Evidence codes: EXP inferred from experiment; ISS sequence or structural similarity

A2-type glycerophospholipase activity (molecular function, GO:0004623)
- P86119 (Phospholipase A2 1): enables, EXP PMID:18502464
- P86120 (Phospholipase A2 2): enables, EXP PMID:18502464

extracellular region (cellular component, GO:0005576)
- P86121 (Scorpine-like): located in, EXP PMID:18502464
- P86118 (Venom peptide OcyTx1): located in, EXP PMID:18502464
- P86117 (Toxin OcyKTx3): located in, EXP PMID:18502464
- P86112 (Venom peptide Ocy6): located in, EXP PMID:18502464
- C5J886 (Antimicrobial peptide OcyC1): located in, EXP PMID:18502464
- P86105 (Potassium channel toxin alpha-KTx 6 OcyKTx4): located in, EXP PMID:18502464
- P86107 (Venom peptide Ocy2): located in, EXP PMID:18502464
- P86115 (Potassium channel toxin alpha-KTx6 OcyKTx1): located in, EXP PMID:18502464
- C7C1L2 (Probable antimicrobial peptide Con13): located in, ISS
- P86111 (Venom peptide Ocy5): located in, EXP PMID:18502464
- C5J888 (OcyC3): located in, EXP PMID:19379768
- P86116 (Potassium channel toxin alpha-KTx 6.17): located in, EXP PMID:18502464
- P86110 (Potassium channel toxin kappa-KTx 2.5): located in, EXP PMID:18502464
- P86114 (Venom peptide Ocy8): located in, EXP PMID:18502464
- C5J887 (Amphipathic peptide OcyC2): located in, EXP PMID:19379768
- P86108 (Venom peptide Ocy3): located in, EXP PMID:18502464
- P86113 (Venom peptide Ocy7): located in, EXP PMID:18502464
- P86106 (Potassium channel toxin alpha-KTx 6 OcyKTx5): located in, EXP PMID:18502464
- P86109 (Venom peptide Ocy4): located in, EXP PMID:18502464
